Organism: Homo sapiens
Source: miEAA, miRTarBase mature

microRNAs (2):
- hsa-miR-124-3p
- hsa-miR-335-5p

microRNA set: P4HA3
